GO term: MDM2/MDM4 family protein binding
Species: Mus musculus
Database: Gene Ontology annotations
Description: Binding to a member of the MDM2/MDM4 protein family, comprising negative regulators of p53.
Identifier: GO:0097371
Parent terms: is a protein binding
Aspect: molecular function
Evidence codes: IEA electronic annotation; IPI physical interaction; ISO sequence orthology; ISS sequence or structural similarity

Genes annotated directly (8):
- Bcl2l1 (BCL2-like 1): enables, ISO
- Cdkn2a (cyclin dependent kinase inhibitor 2A): enables, IPI with UniProtKB:Q00987 PMID:11718560; ISO
- Cdkn2b (cyclin dependent kinase inhibitor 2B): enables, ISO
- Ppara (peroxisome proliferator activated receptor alpha): enables, ISO; IEA
- Psme3 (proteaseome (prosome, macropain) activator subunit 3 (PA28 gamma, Ki)): enables, ISS; IEA; ISO
- Rfwd3 (ring finger and WD repeat domain 3): enables, ISS; IEA; ISO
- Rps20 (ribosomal protein S20): enables, ISO
- Trp53 (transformation related protein 53): enables, IPI with Mdm2 PMID:20818388; ISO; IEA

Genes annotated directly: enables, IEA; ISO (6):
Cdk5rap3, Marchf7, Rpl37, Rps15, Trp63, Trp73
